Organism: Homo sapiens
Source: Harmonizome
curated annotations of genes with biological processes

regulation of CD24 production: PLCB1
positive regulation of actin filament severing: CSRP3
regulation of hydrogen peroxide catabolic process: DLC1, SNCA
  Any process that modulates the frequency, rate or extent of hydrogen peroxide catabolic process. (Gene Ontology, GO_2000295)
negative regulation of mitotic centrosome separation: KIF25
positive regulation of tendon cell differentiation: NR5A2
  Any process that activates or increases the frequency, rate or extent of tendon cell differentiation. (Gene Ontology, GO_2001051)
regulation of piRNA transcription: MYBL1
cellular detoxification of cadmium ion: ABCB6, SLC11A1, SLC39A8
regulation of hydrogen peroxide biosynthetic process: DUOXA1, DUOXA2, FYN, MPV17L, ZNF205
  Any process that modulates the rate, frequency or extent of hydrogen peroxide biosynthesis. The chemical reactions and pathways resulting in the formation of hydrogen peroxide (H2O2), a potentially harmful byproduct of aerobic cellular respiration which can cause damage to DNA. (Gene Ontology, GO_0010728)
protein localization to extracellular region: LRRC32, LTBP1
(R)-carnitine transport: SLC22A5, SLC6A14
alkene metabolic process: CYP1A1, GPRIN1
regulation of succinate dehydrogenase activity: FTMT, FXN
regulation of CD80 production: IL33
cis assembly of pre-catalytic spliceosome: DDX23, SNRNP200
  Assembly of a spliceosomal complex containing the intact pre-mRNA and all of the spliceosomal snRNPs. This occurs when the tri-snRNP associates with the pre-mRNA and associated snRNPs in an ATP-dependent manner. (Gene Ontology, GO_0000354)
negative regulation of lymphocyte chemotaxis: CCL2, KLRK1, PADI2
  Any process that stops, prevents or reduces the frequency, rate or extent of lymphocyte chemotaxis. (Gene Ontology, GO_1901624)
regulation of translational elongation: ALKBH1, EIF5AL1, METTL18, USP21
  Any process that modulates the frequency, rate, extent or accuracy of translational elongation. (Gene Ontology, GO_0006448)
mesenchymal-epithelial cell signaling: SOS1
  Any process that mediates the transfer of information from a mesenchymal cell to an epithelial cell where it is received and interpreted. (Gene Ontology, GO_0060638)
regulation of IP-10 production: LILRB4, MAVS, OAS1, OAS3
  Any process that modulates the frequency, rate, or extent of production of IP-10. (Gene Ontology, GO_0071658)
regulation of endothelin production: AGER, APP
peptidyl-tyrosine sulfation: TPST2
  The sulfation of peptidyl-tyrosine residues to form peptidyl-O4'-sulfo-L-tyrosine. (Gene Ontology, GO_0006478)
cellular detoxification of hydrogen peroxide: GLYAT, TXN2
protein localization to heterochromatin: PPHLN1, TASOR
mitochondrial pyruvate transmembrane transport: MPC1, MPC1L, MPC2
negative regulation of lymphangiogenesis: FOXC1, VASH1
  Any process that stops, prevents or reduces the frequency, rate or extent of lymphangiogenesis. (Gene Ontology, GO_1901491)
uroporphyrinogen III biosynthetic process: SUCLA2, UROS
  The chemical reactions and pathways resulting in the formation of uroporphyrinogen III. (Gene Ontology, GO_0006780)
protein localization to spindle microtubule: HNRNPU, MAPRE1
regulation of hydrogen sulfide biosynthetic process: DAND5
basophil chemotaxis: VEGFA
mitochondrial double-strand break repair: MRE11
regulation of sarcomere organization: AKAP13, BMP10, CAV3, EDN1, MYLK3, PROX1
  Any process that modulates the rate, frequency or extent myofibril assembly by organization of muscle actomyosin into sarcomeres. The sarcomere is the repeating unit of a myofibril in a muscle cell, composed of an array of overlapping thick and thin filaments between two adjacent Z discs. (Gene Ontology, GO_0060297)

Collection: GO Biological Process Annotations 2025
